# DGAT1

Organism: Homo sapiens
Source: miEAA, NPInter mature

microRNAs (6):
hsa-miR-183-3p, hsa-miR-29b-2-5p, hsa-miR-329-3p, hsa-miR-362-5p, hsa-miR-501-3p, hsa-miR-502-5p
